# nuclear envelope

Organism: Bos taurus
Source: Gene Ontology annotations
Aspect: cellular component
Evidence codes: IBA biological aspect of ancestor; IDA direct assay; IEA electronic annotation; ISS sequence or structural similarity

The double lipid bilayer that encloses the nucleus, separating its contents from the cytoplasm. It consists of an inner and outer nuclear membrane, with an intermembrane space (20-40 nm wide, also called the perinuclear space) between them. The envelope is supported by the nuclear lamina and contains nuclear pore complexes, which regulate molecular transport.

Genes annotated directly (15):
- ALOX5AP (arachidonate 5-lipoxygenase activating protein): is active in, IBA | located in, ISS
- ATR (ATR serine/threonine kinase): is active in, IEA | located in, IEA
- C17H12orf43 (chromosome 17 C12orf43 homolog): located in, IEA; ISS
- DNASE1 (deoxyribonuclease 1): located in, IEA; ISS
- FXR1 (FMR1 autosomal homolog 1): is active in, IEA; ISS | located in, ISS; IEA
- IST1 (IST1 factor associated with ESCRT-III): located in, IEA; ISS
- LMNB1 (lamin B1): colocalizes with, IEA | located in, IEA
- LTC4S (leukotriene C4 synthase): located in, IEA | is active in, IBA
- MAD1L1 (mitotic arrest deficient 1 like 1): colocalizes with, IEA | located in, IEA
- MTOR (mechanistic target of rapamycin kinase): part of, IEA
- NAPEPLD (N-acyl phosphatidylethanolamine phospholipase D): located in, IDA PMID:25684574; IEA; ISS
- NEMP1 (nuclear envelope integral membrane protein 1): is active in, IBA | located in, ISS; IEA
- PARP1 (poly(ADP-ribose) polymerase 1): located in, ISS
- RANBP2 (RAN binding protein 2): part of, IEA | located in, ISS; IEA
- SUN3 (Sad1 and UNC84 domain containing 3): is active in, IBA | located in, ISS; IEA

Genes annotated directly: located in, IEA (76):
- RAE1 (ribonucleic acid export 1)
- LMNB2 (lamin B2)
- NELL1 (neural EGFL like 1)
- NUP54 (nucleoporin 54)
- ITSN1 (intersectin 1)
- NUP98 (nucleoporin 98 and 96 precursor)
- TMEM43 (transmembrane protein 43)
- FANCL (FA complementation group L)
- OIT3 (oncoprotein induced transcript 3)
- PGRMC2 (progesterone receptor membrane component 2)
- TNKS2 (tankyrase 2)
- NUP153 (nucleoporin 153)
- RNF180 (ring finger protein 180)
- RAB40B (RAB40B, member RAS oncogene family)
- SIRT1 (sirtuin 1)
- SYNE3 (spectrin repeat containing nuclear envelope family member 3)
- NUP107 (nucleoporin 107)
- VRK2 (VRK serine/threonine kinase 2)
- NDC1 (NDC1 transmembrane nucleoporin)
- NUP155 (nucleoporin 155)
- GPX4 (glutathione peroxidase 4)
- A0AAA9RWW7
- KPNB1 (karyopherin subunit beta 1)
- NUP210 (nucleoporin 210)
- GOLT1A (golgi transport 1A)
- NUP214 (nucleoporin 214)
- A0AAA9S9T4
- NUP37 (nucleoporin 37)
- PAFAH1B1 (platelet activating factor acetylhydrolase 1b regulatory subunit 1)
- FAF1 (Fas associated factor 1)
- RTCB (RNA 2',3'-cyclic phosphate and 5'-OH ligase)
- NUP205 (nucleoporin 205)
- NUP62 (nucleoporin 62)
- CALR3 (calreticulin 3)
- NUP50 (nucleoporin 50)
- PARP16 (poly(ADP-ribose) polymerase family member 16)
- LRRC59 (leucine rich repeat containing 59)
- NUP58 (nucleoporin 58)
- EBP (EBP cholestenol delta-isomerase)
- RTN4 (reticulon 4)
- UBXN4 (UBX domain protein 4)
- NPC1 (NPC intracellular cholesterol transporter 1)
- SLC67A1 (solute carrier family 67 member 1)
- TPR (translocated promoter region, nuclear basket protein)
- BICD2 (BICD cargo adaptor 2)
- ANXA11 (annexin A11)
- A0AAA9TJX2
- ABCF1 (ATP binding cassette subfamily F member 1)
- SUN2 (Sad1 and UNC84 domain containing 2)
- NUP188 (nucleoporin 188)
- PARP11 (poly(ADP-ribose) polymerase family member 11)
- ZMPSTE24 (zinc metallopeptidase STE24)
- CLGN (calmegin)
- LMNA (lamin A/C)
- TOR1A (torsin family 1 member A)
- A0A3Q1MNZ5
- SYNE1 (spectrin repeat containing nuclear envelope protein 1)
- POLR2M (RNA polymerase II subunit M)
- LBR (lamin B receptor)
- NUP43 (nucleoporin 43)
- MAPK3 (mitogen-activated protein kinase 3)
- GPER1 (G protein-coupled estrogen receptor 1)
- EMD (emerin)
- SYNE4 (spectrin repeat containing nuclear envelope family member 4)
- NUP133 (nucleoporin 133)
- SYNE2 (spectrin repeat containing nuclear envelope protein 2)
- WDFY3 (WD repeat and FYVE domain containing 3)
- LEMD3 (LEM domain containing 3)
- RNF43 (ring finger protein 43)
- RBM15B (RNA binding motif protein 15B)
- NUP88 (nucleoporin 88)
- DST (dystonin)
- AKAP6 (A-kinase anchoring protein 6)
- TERB1 (telomere repeat binding bouquet formation protein 1)
- AGPAT3 (1-acylglycerol-3-phosphate O-acyltransferase 3)
- TMPO (thymopoietin)

Genes annotated directly: is active in, IBA (20):
CHMP4A, PARP8, IPO13, MGST2, NEMP2, CSE1L, LEMD2, BNIP3, MGST3, IPO7, TOR2A, A0A3Q1MR62, MTMR6, IPO8, LMNTD1, IPO9, PLPP7, IPO11, TOR4A, CHMP5

Genes annotated directly: located in, ISS; IEA (12):
- NUP93 (nucleoporin 93)
- RAN (RAN, member RAS oncogene family)
- CETN2 (centrin 2)
- PLPP6 (phospholipid phosphatase 6)
- CTDNEP1 (CTD nuclear envelope phosphatase 1)
- NRM (nurim)
- PLA2G4A (phospholipase A2 group IVA)
- ROGDI (rogdi atypical leucine zipper)
- DES (desmin)
- KASH5 (KASH domain containing 5)
- SIGMAR1 (sigma non-opioid intracellular receptor 1)
- BANF1 (barrier to autointegration nuclear assembly factor 1)

Genes annotated directly: is active in, IBA | located in, IEA (4):
ALOX5, BNIP3L, MTMR8, TOR1B

Further genes annotated to more specific terms (157):
A0A3Q1LRT3 A0AAF6YHR7 A0ABI0P3N8 AAAS ADRA1A ADRA1B AK9 AMBP AQP1 ARL6IP6 ATP1B4 BCL2 BCL2L10 BRIP1 CASC3 CCND1 CCND2 CDK4 CDK6 CEPT1 CETN3 CHMP1B CHMP3 CHMP4C CHMP6
CLIC1 CLK1 CLMN CNEP1R1 CPTP CUEDC2 DHCR7 DHX37 DISP3 DNAJB12 DNAJB14 DNAJC1 DPY19L2 DTL DTX2 DUSP2 EGFR ENY2 ERBIN ERN1 F1MV39 FAM111B FZR1 G3MWX2 G3MX00
G5E619 GCHFR GLE1 GTF3C3 HABP4 HAX1 HLCS IGF2R IL15RA ITPRIP KCNH1 KDR KLHDC2 LMNTD2 LOC132346044 LYPLA1 MACO1 MCM3AP MRTFA MVP MX2 MYO6 MYOF NARF NAV3
NLRP6 NOC4L NRADD NUP160 NUP210L NUP35 NUP85 NUTF2 NXT1 NXT2 OSBPL3 OSBPL6 OSBPL7 PCID2 PCNA PHF20 PLCB1 PLD6 PLRG1 POM121C PRICKLE1 PRR14 PSEN2 PTGDS PTGS2
RANBP1 RANBP17 RANBP3 RANBP3L RBM15 REPIN1 RETSAT RIF1 RNF13 RNF220 RNF6 RTEL1 SCRN1 SDCBP SEC13 SEH1L SENP2 SEPHS1 SHISA5 SLC22A3 SLC30A1 SLC75A1 SMAD1 SMAD3 SNUPN
SORL1 SORT1 SPAG4 SPAST SPATA46 SUMO1 SUN1 SUV39H1 TAF3 TBC1D20 TERB2 TET1 TM7SF2 TMC8 TMEM120A TMEM120B TMEM147 TMEM168 TMEM18 TMEM201 TMEM38A TMEM53 TMEM97 TNRC18 TOR1AIP1
TUBB UNC50 WTAP XPO7 XPOT ZNF354C ZNF383

Identifier: GO:0005635
Parent terms: is a organelle envelope; part of nucleus; part of endomembrane system
Child terms with annotated genes: nuclear envelope lumen (5); nuclear pore (60); nuclear lamina (12); nuclear membrane (166); microtubule organizing center attachment site (7); nuclear membrane protein complex (7)
